nuclear export
Candida albicans SC5314, Gene Ontology annotations

The directed movement of substances out of the nucleus.

Identifier: GO:0051168
Synonyms: export from nucleus; nucleus export; substance nuclear export
Parent terms: is a nucleocytoplasmic transport
Child terms with annotated genes: ribosomal subunit export from nucleus (11); RNA export from nucleus (46); protein export from nucleus (6)
Aspect: biological process
Evidence codes: IBA biological aspect of ancestor

Genes annotated directly (2):
- RNA1 (GTPase-activating protein): involved in, IBA
- YRB1 (Ran GTPase-binding protein): involved in, IBA

Further genes annotated to more specific terms (60):
CAALFM_CR07080WA, MSN5, SUB2, GLE2, GLE1, CAALFM_C307050WA, TLO1, NUP84, NPL3, CAALFM_C405180CA, NUP159, CAALFM_C111910WA, CAALFM_C504960WA, SAC3, CAALFM_C201220WA, SDA1, CAALFM_C205220CA, ECM1, CTA24, SBP1, CAALFM_C105660CA, LTV1, GCR3, NUP82, CAALFM_C504610WA,
NUP60, CAALFM_C107690CA, CAALFM_C500840WA, CAALFM_C205530CA, CAALFM_C204870CA, NUP188, GBP2, CAALFM_C104040CA, CTA26, KIC1, MTR2, GSP1, NMD3, MEX67, CAALFM_C602230WA, NUP85, MLP1, CTA2, CAALFM_C209040WA, ELF1, CAALFM_C704200CA, NSP1, CAALFM_C306440WA, UTP8, UTP22,
CRM1, CAALFM_C505460CA, DBP5, CAALFM_C305990CA, CEX1, KAP120, CAALFM_C301520CA, TLO9, CAALFM_C106590CA, CAALFM_C304590WA
